Disulfidptosis suppressors, FerrDb: gene and evidence
Organism: Homo sapiens

GYS1: As shown in Fig. 5a, glycogen synthase (GYS1) and various genes involved in mitochondrial oxidative phosphorylation (such as NDUFS1, NDUFA11, NUBPL and LRPPRC) were identified as top synergistic hits (whose inactivation synergizes with glucose starvation to induce cell death) [GYS1 inhibits Disulfidptosis; screened; PMID 36747082]
NDUFS1: As shown in Fig. 5a, glycogen synthase (GYS1) and various genes involved in mitochondrial oxidative phosphorylation (such as NDUFS1, NDUFA11, NUBPL and LRPPRC) were identified as top synergistic hits (whose inactivation synergizes with glucose starvation to induce cell death) [NDUFS1 inhibits Disulfidptosis; screened; PMID 36747082]
OXSM: As shown in Fig. 5a, glycogen synthase (GYS1) and various genes involved in mitochondrial oxidative phosphorylation (such as NDUFS1, NDUFA11, NUBPL and LRPPRC) were identified as top synergistic hits (whose inactivation synergizes with glucose starvation to induce cell death) [OXSM inhibits Disulfidptosis; screened; PMID 36747082]
LRPPRC: As shown in Fig. 5a, glycogen synthase (GYS1) and various genes involved in mitochondrial oxidative phosphorylation (such as NDUFS1, NDUFA11, NUBPL and LRPPRC) were identified as top synergistic hits (whose inactivation synergizes with glucose starvation to induce cell death) [LRPPRC inhibits Disulfidptosis; screened; PMID 36747082]
NDUFA11: As shown in Fig. 5a, glycogen synthase (GYS1) and various genes involved in mitochondrial oxidative phosphorylation (such as NDUFS1, NDUFA11, NUBPL and LRPPRC) were identified as top synergistic hits (whose inactivation synergizes with glucose starvation to induce cell death) [NDUFA11 inhibits Disulfidptosis; screened; PMID 36747082]
NUBPL: As shown in Fig. 5a, glycogen synthase (GYS1) and various genes involved in mitochondrial oxidative phosphorylation (such as NDUFS1, NDUFA11, NUBPL and LRPPRC) were identified as top synergistic hits (whose inactivation synergizes with glucose starvation to induce cell death) [NUBPL inhibits Disulfidptosis; screened; PMID 36747082]
NDUFS2: As shown in Fig. 5a, glycogen synthase (GYS1) and various genes involved in mitochondrial oxidative phosphorylation (such as NDUFS1, NDUFA11, NUBPL and LRPPRC) were identified as top synergistic hits (whose inactivation synergizes with glucose starvation to induce cell death) [NDUFS2 inhibits Disulfidptosis; screened; PMID 36747082]
CNOT1: As shown in Fig. 5a, glycogen synthase (GYS1) and various genes involved in mitochondrial oxidative phosphorylation (such as NDUFS1, NDUFA11, NUBPL and LRPPRC) were identified as top synergistic hits (whose inactivation synergizes with glucose starvation to induce cell death) [CNOT1 inhibits Disulfidptosis; screened; PMID 36747082]
NDUFC1: As shown in Fig. 5a, glycogen synthase (GYS1) and various genes involved in mitochondrial oxidative phosphorylation (such as NDUFS1, NDUFA11, NUBPL and LRPPRC) were identified as top synergistic hits (whose inactivation synergizes with glucose starvation to induce cell death) [NDUFC1 inhibits Disulfidptosis; screened; PMID 36747082]
EPAS1: As shown in Fig. 5a, glycogen synthase (GYS1) and various genes involved in mitochondrial oxidative phosphorylation (such as NDUFS1, NDUFA11, NUBPL and LRPPRC) were identified as top synergistic hits (whose inactivation synergizes with glucose starvation to induce cell death) [EPAS1 inhibits Disulfidptosis; screened; PMID 36747082]
PPM1F: As shown in Fig. 5a, glycogen synthase (GYS1) and various genes involved in mitochondrial oxidative phosphorylation (such as NDUFS1, NDUFA11, NUBPL and LRPPRC) were identified as top synergistic hits (whose inactivation synergizes with glucose starvation to induce cell death) [PPM1F inhibits Disulfidptosis; screened; PMID 36747082]
NDUFA10: As shown in Fig. 5a, glycogen synthase (GYS1) and various genes involved in mitochondrial oxidative phosphorylation (such as NDUFS1, NDUFA11, NUBPL and LRPPRC) were identified as top synergistic hits (whose inactivation synergizes with glucose starvation to induce cell death) [NDUFA10 inhibits Disulfidptosis; screened; PMID 36747082]
SLC2A1: We confirmed that treatment with the GLUT1 inhibitor BAY-876 ref. 19 or GLUT1 and -3 inhibitor KL-11743 refs. 1,20 inhibited glucose uptake, increased the NADP+/NADPH ratio (Fig. 6a,b) and triggered potent cell death in UMRC6 cells and further demonstrated that known cell death inhibitors failed to suppress this cell death (Fig. 6c,d). In addition, GLUT inhibition induced disulfide bonding in actin cytoskeleton proteins (Fig. 6e) and F-actin network collapse in UMRC6 cells (Fig. 6f), indicating that, similar to glucose starvation, GLUT inhibition induces disulfidptosis in SLC7A11high cancer cells [SLC2A1 inhibits Disulfidptosis; validated; PMID 36747082] Moreover, in the glucose-free environment, BAY-876 reversed the inhibited disulfidptosis caused by TMEM105 overexpression [SLC2A1 inhibits Disulfidptosis; deduced; PMID 40083702] Together, our data indicate that inhibition of ER stress response enhances GLUT inhibitors‐induced disulfidptosis and subsequent tumor suppression in SLC7A11‐high tumor cells [SLC2A1 inhibits Disulfidptosis; deduced; PMID 39739602]
SLC2A3: We confirmed that treatment with the GLUT1 inhibitor BAY-876 ref. 19 or GLUT1 and -3 inhibitor KL-11743 refs. 1,20 inhibited glucose uptake, increased the NADP+/NADPH ratio (Fig. 6a,b) and triggered potent cell death in UMRC6 cells and further demonstrated that known cell death inhibitors failed to suppress this cell death (Fig. 6c,d). In addition, GLUT inhibition induced disulfide bonding in actin cytoskeleton proteins (Fig. 6e) and F-actin network collapse in UMRC6 cells (Fig. 6f), indicating that, similar to glucose starvation, GLUT inhibition induces disulfidptosis in SLC7A11high cancer cells [GLUT3 inhibits Disulfidptosis; validated; PMID 36747082] In conclusion, our results corroborated that Rab11a-dependent recycling of Glut3 inhibited seizure-induced neuronal disulfidptosis by alleviating glucose deficiency, which may be a novel target for the treatment of epilepsy and neuroprotective strategies in the future [SLC2A3 inhibits Disulfidptosis; deduced; PMID 40437641]
TXNRD1: Moreover, we innovatively suggest that TXNRD1 inhibitors, a classic drug for osteoclast-related diseases, selectively kill pre-OCs by inducing intracellular cystine accumulation and subsequent disulfidptosis [TXNRD1 inhibits Disulfidptosis; deduced; PMID 37148740] Here, we found that inhibiting thioredoxin reductase 1 (TrxR1), a key enzyme in the thioredoxin system, induces disulfidptosis in glioblastoma (GBM) cells [TXNRD1 inhibits Disulfidptosis; deduced; PMID 39715824]
TMEM105: TMEM105 mitigates disulfidptosis induced by glucose deprivation in Pca [TMEM105 inhibits Disulfidptosis; validated; PMID 40083702]
MYC: Furthermore, overexpression of c-MYC was found to inhibit disulfidptosis due to reduced TMEM105 levels in term of cell death (Figure 6F-G) and cell cytoskeleton (Figure 6H) [MYC inhibits Disulfidptosis; validated; PMID 40083702] The results demonstrated that c-Myc overexpression in CASC8 knockdown cells significantly rescued the increase in disulfidptosis cells observed upon CASC8 depletion [MYC inhibits Disulfidptosis; validated; PMID 39865281]
BAP1: BAP1 suppresses disulfidptosis induced by glucose starvation [BAP1 inhibits Disulfidptosis; validated; PMID 39266549]
ZIC5: Silencing ZIC5 suppresses glycolysis and promotes disulfidptosis in lung adenocarcinoma cells [ZIC5 inhibits Disulfidptosis; validated; PMID 40366858]
PPARG: Mechanistically, we found that inhibiting PPARγ can promote ferroptosis in OSCC cells by upregulating heme oxygenase 1 (HMOX1) and promote disulfidptosis by upregulating SLC7A11 [PPARG inhibits SLC7A11, SLC7A11 promotes Disulfidptosis; deduced; PMID 38786003]
CASC8: CASC8 inhibits PDAC disulfidptosis in vivo [CASC8 inhibits Disulfidptosis; validated; PMID 39865281]
circ_0022382: Knockdown of circ_0022382 contributes to SLC7A11-mediated disulfidptosis [circ_0022382 inhibits SLC7A11, SLC7A11 promotes Disulfidptosis; validated; PMID 39868374]
RAB11A: Rab11 alleviated glucose deficiency and inhibited seizure-induced neuronal disulfidptosis [RAB11A inhibits Disulfidptosis; validated; PMID 40437641]
